CORO1A
Homo sapiens, Enrichr library BioPlex 2017

Set type: proteins that physically interact with the named protein or belong to its complex
Resource: http://bioplex.hms.harvard.edu/

Genes (26):
- TMEM205 (transmembrane protein 205)
- TMCC2 (transmembrane and coiled-coil domain family 2)
- DNAJC1 (DnaJ heat shock protein family (Hsp40) member C1)
- NELL2 (neural EGFL like 2)
- COX4I1 (cytochrome c oxidase subunit 4I1)
- CORO1B (coronin 1B)
- POC1A (POC1 centriolar protein A)
- TJAP1 (tight junction associated protein 1)
- POC1B (POC1 centriolar protein B)
- IFT80 (intraflagellar transport 80)
- SLC25A41 (solute carrier family 25 member 41)
- CORO1C (coronin 1C)
- FOXA3 (forkhead box A3)
- IFT20 (intraflagellar transport 20)
- IFT172 (intraflagellar transport 172)
- MRPL12 (mitochondrial ribosomal protein L12)
- CEP44 (centrosomal protein 44)
- CORO6 (coronin 6)
- RABGAP1L (RAB GTPase activating protein 1 like)
- VARS1 (valyl-tRNA synthetase 1)
- RABGAP1 (RAB GTPase activating protein 1)
- IFT57 (intraflagellar transport 57)
- BICD2 (BICD cargo adaptor 2)
- RASSF8 (Ras association domain family member 8)
- TRAF7 (TNF receptor associated factor 7)
- TASOR (transcription activation suppressor)
